GO term: eukaryotic translation initiation factor 2B complex
Species: Nakaseomyces glabratus CBS 138
Database: Gene Ontology annotations
Description: A multisubunit guanine nucleotide exchange factor which catalyzes the exchange of GDP bound to initiation factor eIF2 for GTP, generating active eIF2-GTP. In humans, it is composed of five subunits, alpha, beta, delta, gamma and epsilon.
Identifier: GO:0005851
Synonyms: eIF-2B; eif2B
Parent terms: is a guanyl-nucleotide exchange factor complex; part of cytoplasm
Aspect: cellular component
Evidence codes: IEA electronic annotation

Genes annotated directly (2):
- CAGL0C01221g: part of, IEA
- CAGL0G09669g: part of, IEA
